Retinal cone dystrophy 3B
Homo sapiens, Enrichr library Rare Diseases AutoRIF ARCHS4 Predictions

Set type: genes associated with a disease
Resource: https://amp.pharm.mssm.edu/geneshot/

Genes (200):
AC130709.1, ACKR5, ACSBG2, ACTL7A, ADSS1, AGBL1, AKAP4, AKNAD1, AMPD1, ANKRD26P1, ANO2, ART3, ATP2A1, AXDND1, BPIFA3, C20orf173, C21orf140, C2orf78, C2orf92, C3orf22, CABS1, CABYR, CACNA1S, CALR3, CAPZA3,
CASQ1, CATSPERG, CCDC188, CCDC196, CCDC54, CCDC7, CHMP4BP1, CIB3, CIMAP1D, COX8C, CRISP2, CTA-246H3.8, CTAGE1, DAZL, DCAF4L2, DDX4, DNAJB7, DNAJB8, DNAJC4, DRICH1, DUSP21, EGFLAM, FAM153A, FAM153B, FAM186A,
FBXO24, FER1L5, FSCB, GARIN1B, GARIN3, GARIN6, GOLGA2P6, GOLGA2P9, GOLGA6B, GOLGA6D, GOLGA6L10, GOLGA6L2, GOLGA6L22, GOLGA8O, GOLGA8R, GSG1, GTF2IP12, GTF2IP20, GTSF1L, H1-7, HMGB4, HOMER2, HSFY1P1, HSFY2, IMPG2,
KBTBD12, KCNA7, KCNJ11, KIF2B, LRRC2, LRRC37A3, LRRC37A6P, LRRC74A, LRTM3, MAEL, MEIOC, MROH5, MYBPC1, MYH7B, MYOM3, MYOT, MYOZ3, NEXN, NPIPB4, NPIPB6, NSUN4, NUPR2, ODF1, OR2H1, OR5E1P,
OR7E101P, OR7E104P, OR7E156P, PCARE, PCSK4, PGAM2, PGK2, PHF7, PLPP7, PRM1, PRM2, PRNT, PYGM, RAD21L1, RBP3, RFPL3S, RGS22, RIMBP3, RNF133, RNF148, RNF151, RNF17, RP11-100G15.12, RP11-1379J22.7, RP11-249L12.1,
RP11-24M17.5, RP11-266L9.3, RP11-360D2.1, RP11-384K6.6, RP11-402G3.5, RP11-404K5.2, RP11-451G4.2, RP11-452J6.2, RP11-486O13.5, RP11-505K9.4, RP11-526D8.7, RP11-527L4.9, RP11-566K19.5, RP11-613H2.1, RP11-726G1.1, RP11-798K23.3, RP11-98J23.1, RPL3L, SCN4A, SHE, SLC36A2, SLC6A10P, SMCP, SOFU1, SOX30,
SPACA4, SPACA6, SPATA3, SPATA31A1, SPATA31A3, SPATA31A5, SPATA31C1, SPATA31C2, SPATA31D1, SPATA31D5P, SPATA31E1, SPATA31F1, SPATA31F2P, SPATC1, SPEM1, SPPL2C, SPZ1, SRRM5, SSUH2, STARD9, STK31, TBATA, TBC1D28, TBC1D3F, TBC1D3G,
TCP11, TDRD10, TEX44, TEX56P, TMCO2, TMCO5B, TMEM191A, TMEM191C, TMEM239, TNP1, TPD52L3, TPPP2, TRIM42, TRIM72, TRMT5, TSSK2, TSSK6, TXLNB, TXNDC2, U51561.1, UBE2U, USP6, ZC3H10, ZIM2, ZNRF4
